CSMD3 (Homo sapiens): relations recorded in MSigDB transcription factor motif sets

CSMD3 has its expression controlled by AR; BACH1; BACH2; CBFA2T2; CBFA2T3; CEBPB; CUX1; EGR1; ESRRA; FOXF2; FOXJ1; FOXJ2; FOXO4; GATA3; HIF1A; HOXA9; JUN; KAT2B; LEF1; MAX; MECOM; MEIS1; MIF; MYC; MYOD1.
CSMD3 has its expression controlled by NFE2L2; NKX2-1; ONECUT1; PAX2; PITX2; POU1F1; POU2F1; POU3F1; REPIN1; RFX1; RORA; RUNX1; SRF; STAT5A; TCF12; TFAP2A; TFAP4; ZEB1.